glutamate secretion (GO:0014047)
Drosophila melanogaster, FlyEnrichr library GO Biological Process GeneRIF Predicted zscore

Set type: genes predicted for the term from their co-expression with genes already linked to it

Genes (73):
GstE14 Sh Piezo Fife boss Syx1A Vav NaCP60E pasha Asx rtp flfl Letm1 fzy GluClalpha AP-2alpha nompC eIF4G1 dnr1 slo Dab Ilp5 Scr cac okr
Srrm1 mon2 bs RyR unc79 LIMK1 Cyp6g2 Spt5 lap ras tutl hppy syd sky Gr33a Ir84a JhI-21 Pi4KIIIalpha oxt CanA1 DopEcR su(Hw) jhamt sens Rab1
RhoGAP100F unc80 Ca-alpha1D ouib DCTN1-p150 qvr sca Mmp2 ftz-f1 NSD na Nmdar1 DMAP1 oc Axn Ilp2 Or49a ssx trbl Calx sli EndoA SelG
